Signature: Skin_VanGele04_12genes
Species: Homo sapiens
Database: GeneSigDB
Description: Table 3a List of MCC and SCLC classifier genes (MCC specific genes) *Spot location of each gene on either the Atlas Human (H) or Cancer (C) arrays. GenBank accession number. ***Fold change was calculated by dividing the mean expression level of all MCC cell lines to the mean expression level of all SCLC cell lines for MCC-specific genes (and vice versa for SCLC specific genes). ****Chromosomal location of each gene. *****Expression of a number of genes was confirmed by real-time quantitative RT?PCR. The Spearman rank correlation coefficient (%) was calculated between the array gene-expression levels and the real-time RT?PCR levels. ND  not done. fInitially identified SAM genes FLT1 and EGR1 were excluded for further analysis  as their array gene-expression levels were not confirmed by real-time RT?PCR analysis (Cor =-31.0%; P-value =2.81E-01 and Cor =-14.2%; P-value =6.26E-01  respectively). 
Tissue: Skin
Study organism: Human
Platform: Custom cDNA Array
Source paper: PMID 14755241, Table3a1

Genes (12):
AURKA BDNF CDC25B CDH2 EIF2AK2 GAK HSPA2 ILK ITGA3 MAP2K3 NRGN PRKCA
